microRNA set: SRF-myogenin-E12 complex (GO:0070514)
Species: Mus musculus
Database: miEAA, GO Annotations indirect mature

microRNAs (1):
mmu-miR-1a-3p
